# PMC7472741 F2

Organism: Homo sapiens
Source: Enrichr library PFOCR Pathways 2023
Set type: genes read from a pathway figure of a published paper
Resource: https://pfocr.wikipathways.org/

Genes (14):
- MVK (mevalonate kinase)
- NSDHL (NAD(P) dependent 3-beta-hydroxysteroid dehydrogenase NSDHL)
- DHCR7 (7-dehydrocholesterol reductase)
- SQLE (squalene epoxidase)
- HSD17B7 (hydroxysteroid 17-beta dehydrogenase 7)
- TAFAZZIN (tafazzin, phospholipid-lysophospholipid transacylase)
- REST (RE1 silencing transcription factor)
- LDLR (low density lipoprotein receptor)
- PMVK (phosphomevalonate kinase)
- KLHL27 (kelch like family member 27)
- SC5D (sterol-C5-desaturase)
- LSS (lanosterol synthase)
- TM7SF2 (transmembrane 7 superfamily member 2)
- EBP (EBP cholestenol delta-isomerase)

Study: PMC7472741
